Organism: Rattus norvegicus
Source: Rat Genome Database disease ontology annotations
Evidence codes: ISO sequence orthology

Genes annotated directly (1):
- Krt25 (keratin 25): ISO from OMIM; ISO from ClinVar PMID:26902920

Disease: autosomal recessive woolly hair 3
A familial woolly hair syndrome that has material basis in homozygous or compound heterozygous mutation in the KRT24 gene on chromosome 17q21.2.
Identifier: DOID:0111574
Synonyms: ARWH3; WOOLLY HAIR, AUTOSOMAL RECESSIVE 3, WITH HYPOTRICHOSIS
Parent terms: is a hypotrichosis; is a Autosomal Recessive Woolly Hair
